Organism: Homo sapiens
Source: ChEA3 tissue library, colon
Content: genes co-expressed with the factor in samples of this tissue

Co-expressed genes (300):
ZNF573, TPTEP1, CTD-3105H18.18, XX-CR54.1, ZNF234, INSL6, NYAP2, GXYLT1P4, RP11-15B24.5, COL19A1, TTC6, RP1-274L7.4, ZC3H6, METTL6, SMIM8, SERTAD4BP, RP11-454P7.3, ALG11, EFHC1, HERC2P4, ANKRD20A5P, RP3-449O17.1, ANKRD20A3P, ANKFN1, RP11-9J18.1,
TPTE2P2, ZNF555, PPP2R2B, CCDC144BP, CEP126, ALG14, CTD-2554C21.2, FRRS1L, ABCA9, FYB2, TMEM191C, LINC00680, MAGI2, IFT38, GRM7, MACROD2, ZNF23, RGSL1, RP11-507M3.1, IGFL4, SLITRK5, PUS7L, SCAND2P, SPEF2, CC2D2B,
TMC3, SPATA6L, ZNF780A, C2orf92, APOL4, HEATR4, ADAM29, AC093642.5, MTRFR, KCNV1, PXYLP1, ZNF571, ZNF785, MYO1H, POLR1HASP, RP5-1063M23.3, AC002429.5, CNTN6, ABRAXAS1, ZNF93, ZNF605, CNTNAP4, CCDC91, NTRK3, CNIH3,
ZNF480, CYP2G1P, PAAF1, CDH12, SLC4A1AP, CTD-2311M21.2, ZNF790, CACNB4, CYCTP, FRMPD2, RP11-589F4.2, FAM47E, ZNF470, CCDC148, HYDIN, PDE11A, GTF2IP7, ZNF891, DET1, ZNF630, DYNAP, ERICH3, HTRA4, ZFP82, ANKRD30BP2,
CRYBB2P1, SLFN12L, ZNF285, CRISP1, TRIM49, AC010980.2, AK9, ERVW-1, OR8B6P, FGF14, LLNLF-187D8.1, CYB5R4, SLC30A8, HSPE1P23, SHISAL2A, INO80C, KRT18P59, FGF13, SLC22A25, ZNF626, ZNF37A, FAM153B, SULT1C5P, PAICSP7, ZNF813,
FAM221A, ZNF765, RPS5P7, PKD2L2, HDX, SSX6P, KHDRBS2, KIR3DX1, SLC12A3, RRN3P3, RPS3AP34, KCTD16, ZNF154, CMSS1, TPH2, AKR1B15, CCDC169, LINC02898, MPPED2, GUSBP1, STPG2, UNC13C, ZNF549, EFCAB3, CFAP251,
EEF1DP7, C12orf76, ZNF611, TRIM49D2, EPPIN, HOMER2, CYP46A1, NOPCHAP1, OR10AE1P, RP11-465I4.3, USP8, VN2R3P, ZNF557, RP11-453N18.1, ZNF345, IQCF3, CHRM5, OR7A5, MTND5P33, IGSF5, UTS2B, PRDM5, C1QTNF9, LGALS17A, ZNF284,
AC008072.1, CTD-2062F14.2, RP11-381O7.3, L3MBTL4, SCRG1, LRRC72, TOGARAM2, PCBD2, SCN1A, SPTLC3, CFAP52, ADAM32, TRAPPC3L, ZNF736, TIGD1, ALG10B, PLA2G2C, MSANTD2P1, METTL21EP, ADCY2, SYT16, XKR4, LINC00933, ANKRD30A, ZNF585A,
RP11-177B4.1, ZNF529, RPS4XP5, CFAP221, DPPA2P4, FBXO15, RP11-386I23.1, AC008132.13, RP13-235E23.1, MTCO1P43, ANKRD18B, HINFP, KIF6, CCDC144NL, DRC8, OR4C2P, GPR137C, TECRL, EFCAB6, AMER3, MAPDA, SRD5A1, RP11-203I2.2, TMEM247, CHST12,
ATP5F1AP10, RGS9, OR9N1P, OPRM1, ZNF200, RP11-402K9.1, TEX9, RPA4, MEIOC, CFAP69, ZNF382, CALCR, SLC47A1, SEL1L2, RP5-1000K24.2, UNC80, CASP14, KCNB1, ASXL3, PGBD4, SEC14L3, RPL37P4, IRAK1BP1, CATSPERB, BET1,
WNK3, RP11-574M7.1, DNAL1, NAALADL2, XKR5, ZNF430, GALR1, AC000367.1, TMPRSS11B, AC005281.1, ANKRD20A19P, ZNF383, CTCFL, RP11-400G3.3, ZNF471, ZNF568, ZNF493, CUBNP1, ASPA, RP13-177J6.4, CTD-2299E8.1, MBD5, RP4-673D20.3, ZNF225, TPTE2P6,
RAD9B, CHMP1B2P, SERPINB13, OR11A1, ZC3H11D, AC097533.1, MTND1P3, GOLGA2P11, RP11-167N24.3, CCDC144A, ZP2, CSTPP1, RP11-241F15.3, TTC34, ZSWIM5P3, CLLU1, JAKMIP2, RP11-21G15.1, MRLN, C2orf81, KIAA2012, PDE4DIP, ZMAT4, LCLAT1, MARK2P4

Transcription factor: ZNF717 (zinc finger protein 717)
